Organism: Homo sapiens
Source: Harmonizome dataset DisGeNET Gene-Phenotype Associations
Set type: phenotype
Association: gene-phenotype associations curated from genetic association studies
Measurement: genetic association by data aggregation from genome-wide association and other genetic association studies

Genes (22):
GDNF, NDN, LAMA2, NPAP1, ASCL1, DCTN1, PHOX2B, BDNF, NDUFS6, PMPCA, P4HTM, MOGS, HERC2, RET, LAMB2, DMD, EDN3, SLC5A7, SNRPN, MKRN3, MAGEL2, COLQ

Set: Hypoventilation
A reduction in the amount of air transported into the pulmonary alveoli by breathing, leading to hypercapnia (increase in the partial pressure of carbon dioxide). (Human Phenotype Ontology, HP_0002791)
Link: https://www.disgenet.org/browser/0/1/0/C3203358
